Organism: Saccharomyces cerevisiae S288C
Source: Alliance of Genome Resources disease annotations
Evidence codes: IEA electronic annotation

Associated genes (1):
- RSO55 (Rso55p): implicated via orthology, IEA based on MTRFR (Hsa)

Disease: combined oxidative phosphorylation deficiency 7
A combined oxidative phosphorylation deficiency that has material basis in homozygous or compound heterozygous mutation in C12orf65 on chromosome 12q24.31.
Identifier: DOID:0111487
Synonyms: COMBINED OXIDATIVE PHOSPHORYLATION DEFECT TYPE 7; COXPD7; severe C12ORF65-related combined oxidative phosphorylation defect; severe C12ORF65-related COXPD
Parent terms: is a autosomal recessive disease; is a combined oxidative phosphorylation deficiency; is a mitochondrial encephalomyopathy
